Dasyurus hallucatus: curated Gene Ontology annotations
Source: UniProt-GOA
Evidence codes: ISS sequence or structural similarity

mitochondrial inner membrane (cellular component, GO:0005743)
- MT-ND4L (NADH-ubiquinone oxidoreductase chain 4L): located in, ISS
- MT-CYB (Cytochrome b): located in, ISS

respiratory chain complex I (cellular component, GO:0045271)
- MT-ND4L: part of, ISS

NADH dehydrogenase (ubiquinone) activity (molecular function, GO:0008137)
- MT-ND4L: enables, ISS
